# Ataxia Telangiectasia Like Disorder

Organism: Rattus norvegicus
Source: Rat Genome Database disease ontology annotations
Evidence codes: ISO sequence orthology

Genes annotated directly (2):
- Mre11 (MRE11 double strand break repair nuclease): ISO from CTD; ISO from ClinVar PMID:10612394
- Pcna (proliferating cell nuclear antigen): ISO from CTD

Identifier: DOID:9004583
Synonyms: ATLD
Parent terms: is a ataxia telangiectasia
Child terms with annotated genes: ataxia-telangiectasia-like disorder 1 (1); ataxia-telangiectasia-like disorder 2 (1)
